# late onset Parkinson's disease

Organism: Mus musculus
Source: Alliance of Genome Resources disease annotations
Evidence codes: IEA electronic annotation

A Parkinson's disease characterized by onset of motor symptoms typically after 60 years of age.

Associated genes (19):
- Psap (prosaposin): implicated via orthology, IEA based on PSAP (Hsa)
- Uqcrc1 (ubiquinol-cytochrome c reductase core protein 1): implicated via orthology, IEA based on UQCRC1 (Hsa)
- Uchl1 (ubiquitin carboxy-terminal hydrolase L1): implicated via orthology, IEA based on Uch (Dme)
- Mapt (microtubule-associated protein tau): implicated via orthology, IEA based on MAPT (Hsa)
- Gstp2 (glutathione S-transferase, pi 2): implicated via orthology, IEA based on GSTP1 (Hsa)
- Lrrk1 (leucine-rich repeat kinase 1): implicated via orthology, IEA based on Lrrk (Dme)
- Atxn2 (ataxin 2): implicated via orthology, IEA based on ATXN2 (Hsa)
- Uchl3 (ubiquitin carboxyl-terminal esterase L3 (ubiquitin thiolesterase)): implicated via orthology, IEA based on Uch (Dme)
- H2-Ea (histocompatibility 2, class II antigen E alpha): implicated via orthology, IEA based on HLA-DRA (Hsa)
- Eif4g1 (eukaryotic translation initiation factor 4, gamma 1): implicated via orthology, IEA based on EIF4G1 (Hsa)
- Zfp746 (zinc finger protein 746): implicated via orthology, IEA based on ZNF746 (Hsa)
- Pmpcb (peptidase (mitochondrial processing) beta): implicated via orthology, IEA based on UQCR-C1 (Dme)
- Gba1 (glucosylceramidase beta 1): implicated via orthology, IEA based on GBA1 (Hsa), Gba1b (Dme)
- Gstp3 (glutathione S-transferase pi 3): implicated via orthology, IEA based on GSTP1 (Hsa)
- Atxn3 (ataxin 3): implicated via orthology, IEA based on ATXN3 (Hsa)
- Uchl4 (ubiquitin carboxyl-terminal esterase L4): implicated via orthology, IEA based on Uch (Dme)
- Adh1 (alcohol dehydrogenase 1 (class I)): implicated via orthology, IEA based on ADH1C (Hsa)
- Tbp (TATA box binding protein): implicated via orthology, IEA based on TBP (Hsa)
- Gstp1 (glutathione S-transferase, pi 1): implicated via orthology, IEA based on GSTP1 (Hsa)

Further genes annotated to more specific terms (7):
Chchd10 Chchd2 Faah Lrrk2 Pla2g6 Snca Vps35

Identifier: DOID:0060892
Synonyms: late onset Parkinson disease; late onset Parkinson disease, hereditary; PD
Parent terms: is a Parkinson's disease
Child terms with annotated genes: Parkinson's disease 1 (2); Parkinson's disease 8 (2); Parkinson's disease 4 (1); Parkinson's disease 17 (1); Parkinson's disease 14 (1); Parkinson's disease 22 (2)
